Gene set: MIR9-3HG
Species: Homo sapiens
Database: Enrichr library lncHUB lncRNA Co-Expression
Set type: genes whose expression correlates most with the named gene across public RNA-seq samples
Resource: https://amp.pharm.mssm.edu/lnchub/

Genes (100):
- ADAM22 (ADAM metallopeptidase domain 22)
- ADGRL3 (adhesion G protein-coupled receptor L3)
- ALDOC (aldolase, fructose-bisphosphate C)
- AMER2 (APC membrane recruitment protein 2)
- APBA2 (amyloid beta precursor protein binding family A member 2)
- APC2 (APC regulator of Wnt signaling pathway 2)
- ASIC1 (acid sensing ion channel subunit 1)
- ASIC4 (acid sensing ion channel subunit family member 4)
- ATAT1 (alpha tubulin acetyltransferase 1)
- BCAN (brevican)
- CACNG7 (calcium voltage-gated channel auxiliary subunit gamma 7)
- CADM2 (cell adhesion molecule 2)
- CASTOR3P (CASTOR family member 3, pseudogene)
- CDH10 (cadherin 10)
- CDH20 (cadherin 20)
- CLASP2 (cytoplasmic linker associated protein 2)
- CMTM5 (CKLF like MARVEL transmembrane domain containing 5)
- CRB1 (crumbs cell polarity complex component 1)
- CSPG5 (chondroitin sulfate proteoglycan 5)
- CTNND2 (catenin delta 2)
- DCLK2 (doublecortin like kinase 2)
- DENND5A (DENN domain containing 5A)
- DISP3 (dispatched RND transporter family member 3)
- DLL3 (delta like canonical Notch ligand 3)
- DSCAM (DS cell adhesion molecule)
- DSCAML1 (DS cell adhesion molecule like 1)
- EPHB1 (EPH receptor B1)
- FAM168A (family with sequence similarity 168 member A)
- FAM181B (family with sequence similarity 181 member B)
- FCHSD2 (FCH and double SH3 domains 2)
- FXYD6 (FXYD domain containing ion transport regulator 6)
- GALNT13 (polypeptide N-acetylgalactosaminyltransferase 13)
- GAREM2 (GRB2 associated regulator of MAPK1 subtype 2)
- GPM6A (glycoprotein M6A)
- GPM6B (glycoprotein M6B)
- GRIA3 (glutamate ionotropic receptor AMPA type subunit 3)
- GRIA4 (glutamate ionotropic receptor AMPA type subunit 4)
- GRIK2 (glutamate ionotropic receptor kainate type subunit 2)
- GRIK4 (glutamate ionotropic receptor kainate type subunit 4)
- KCNJ10 (potassium inwardly rectifying channel subfamily J member 10)
- KIF21B (kinesin family member 21B)
- KLRC3 (killer cell lectin like receptor C3)
- LHFPL4 (LHFPL tetraspan subfamily member 4)
- LRRTM3 (leucine rich repeat transmembrane neuronal 3)
- MAP2 (microtubule associated protein 2)
- MAPT (microtubule associated protein tau)
- MIR9-1HG (MIR9-1 host gene)
- MTSS2 (MTSS I-BAR domain containing 2)
- NCAM1 (neural cell adhesion molecule 1)
- NDRG2 (NDRG family member 2)
- NKAIN4 (sodium/potassium transporting ATPase interacting 4)
- NLGN2 (neuroligin 2)
- NRXN2 (neurexin 2)
- OLIG1 (oligodendrocyte transcription factor 1)
- OLIG2 (oligodendrocyte transcription factor 2)
- OPHN1 (oligophrenin 1)
- PCDH15 (protocadherin related 15)
- PCDHGA1 (protocadherin gamma subfamily A, 1)
- PCDHGA10 (protocadherin gamma subfamily A, 10)
- PCDHGA11 (protocadherin gamma subfamily A, 11)
- PCDHGA12 (protocadherin gamma subfamily A, 12)
- PCDHGA2 (protocadherin gamma subfamily A, 2)
- PCDHGA3 (protocadherin gamma subfamily A, 3)
- PCDHGA4 (protocadherin gamma subfamily A, 4)
- PCDHGA5 (protocadherin gamma subfamily A, 5)
- PCDHGA6 (protocadherin gamma subfamily A, 6)
- PCDHGA7 (protocadherin gamma subfamily A, 7)
- PCDHGA8 (protocadherin gamma subfamily A, 8)
- PCDHGB1 (protocadherin gamma subfamily B, 1)
- PCDHGB2 (protocadherin gamma subfamily B, 2)
- PCDHGB3 (protocadherin gamma subfamily B, 3)
- PCDHGB4 (protocadherin gamma subfamily B, 4)
- PCDHGB5 (protocadherin gamma subfamily B, 5)
- PCDHGB6 (protocadherin gamma subfamily B, 6)
- PCDHGB7 (protocadherin gamma subfamily B, 7)
- PCDHGC4 (protocadherin gamma subfamily C, 4)
- PCDHGC5 (protocadherin gamma subfamily C, 5)
- PDZD4 (PDZ domain containing 4)
- PEA15 (proliferation and apoptosis adaptor protein 15)
- PHLPP1 (PH domain and leucine rich repeat protein phosphatase 1)
- PHYHIPL (phytanoyl-CoA 2-hydroxylase interacting protein like)
- QKI (QKI, KH domain containing RNA binding)
- RAP2A (RAP2A, member of RAS oncogene family)
- RASL10A (RAS like family 10 member A)
- RFTN2 (raftlin family member 2)
- RND2 (Rho family GTPase 2)
- RTP5 (receptor transporter protein 5 (putative))
- SCD5 (stearoyl-CoA desaturase 5)
- SEPTIN3 (septin 3)
- SHD (Src homology 2 domain containing transforming protein D)
- SHISA7 (shisa family member 7)
- SMIM45 (small integral membrane protein 45)
- SMOC1 (SPARC related modular calcium binding 1)
- SOX8 (SRY-box transcription factor 8)
- TCF12 (transcription factor 12)
- THRA (thyroid hormone receptor alpha)
- TMOD2 (tropomodulin 2)
- TNK2 (tyrosine kinase non receptor 2)
- TRIM9 (tripartite motif containing 9)
- ZDHHC22 (zDHHC palmitoyltransferase 22)
